Set: regulation of intracellular steroid hormone receptor signaling pathway
Species: Homo sapiens
Database: Harmonizome dataset GO Biological Process Annotations
Description: Any process that modulates the frequency, rate or extent of the activity of any intracellular steroid hormone receptor signaling pathway. (Gene Ontology, GO_0033143)
Link: http://amigo.geneontology.org/amigo/term/GO:0033143
Set type: biological process
Association: gene-biological process associations from curated gene annotations
Measurement: association by literature curation

Genes (57):
ARRB2, BMAL1, CALR, CARM1, CLOCK, CNOT1, CNOT2, CNOT9, CRIPAK, CRY1, CRY2, CYP7B1, DAB2, DDRGK1, DDX17, DDX5, DNAAF4, EP300, ESR2, FOXA1, FOXH1, FOXP1, GHRHR, HDAC1, HDAC6,
HEYL, IGF1, ISL1, KANK2, KMT2D, LMO3, MED1, NODAL, NR0B1, PAK1, PARK7, PER1, PHB1, PHB2, PIAS2, PRMT2, RNF14, RNF6, SFRP1, SIRT1, SKP2, SMARCA4, SRC, STRN3, TCF21,
TRIM68, UBA5, UBE2I, UFL1, UFM1, UFSP2, ZNF366
